Organism: Bos taurus
Source: Gene Ontology annotations
Aspect: biological process
Evidence codes: IBA biological aspect of ancestor; IEA electronic annotation; ISS sequence or structural similarity

Genes annotated directly (9):
- EIF2B1 (eukaryotic translation initiation factor 2B subunit alpha): involved in, IEA; ISS PMID:27023709
- EIF2B2 (eukaryotic translation initiation factor 2B subunit beta): involved in, ISS PMID:27023709
- EIF2B3 (eukaryotic translation initiation factor 2B subunit gamma): involved in, IEA; IBA; ISS PMID:27023709
- EIF2B4 (eukaryotic translation initiation factor 2B subunit delta): involved in, IBA; IEA; ISS PMID:27023709
- EIF2S2 (eukaryotic translation initiation factor 2 subunit beta): involved in, IEA; ISS PMID:31836389
- EIF2S3 (eukaryotic translation initiation factor 2 subunit gamma): involved in, ISS PMID:31836389
- EIF3I (eukaryotic translation initiation factor 3 subunit I): involved in, IBA; IEA
- EIF3M (eukaryotic translation initiation factor 3 subunit M): involved in, IEA; IBA
- EIF4A1 (eukaryotic translation initiation factor 4A1): involved in, IBA

Genes annotated directly: involved in, IEA (13):
- EIF3E (eukaryotic translation initiation factor 3 subunit E)
- EIF3J (eukaryotic translation initiation factor 3 subunit J)
- EIF3K (eukaryotic translation initiation factor 3 subunit K)
- DENR (density regulated re-initiation and release factor)
- EIF3H (eukaryotic translation initiation factor 3 subunit H)
- EIF3A (eukaryotic translation initiation factor 3 subunit A)
- EIF3F (eukaryotic translation initiation factor 3 subunit F)
- EIF3G (eukaryotic translation initiation factor 3 subunit G)
- EIF2B5 (eukaryotic translation initiation factor 2B subunit epsilon)
- EIF3CL (eukaryotic translation initiation factor 3, subunit C-like)
- EIF3L (eukaryotic translation initiation factor 3 subunit L)
- EIF3B (eukaryotic translation initiation factor 3 subunit B)
- EIF3D (eukaryotic translation initiation factor 3 subunit D)

Further genes annotated to more specific terms (8):
- RBM4 (RNA binding motif protein 4)
- EIF2D (eukaryotic translation initiation factor 2D)
- DHX29 (DExH-box helicase 29)
- LOC515358 (uncharacterized LOC515358)
- MIF4GD (MIF4G domain containing)
- MCTS1 (MCTS1 re-initiation and release factor)
- EIF5 (eukaryotic translation initiation factor 5)
- MTIF2

GO term: cytoplasmic translational initiation
The process preceding formation of the peptide bond between the first two amino acids of a protein in the cytoplasm. This includes the formation of a complex of the ribosome, mRNA or circRNA, and an initiation complex that contains the first aminoacyl-tRNA.
Identifier: GO:0002183
Parent terms: is a translational initiation; part of cytoplasmic translation
Child terms with annotated genes: formation of translation preinitiation complex (5); formation of cytoplasmic translation initiation complex (14); translation reinitiation (3); cap-independent translational initiation (1); cap-dependent translational initiation (2)
